# negative regulation of tumor necrosis factor-mediated signaling pathway

Organism: Sus scrofa
Source: Gene Ontology annotations
Aspect: biological process
Evidence codes: IEA electronic annotation

Any process that decreases the rate or extent of the tumor necrosis factor-mediated signaling pathway. The tumor necrosis factor-mediated signaling pathway is the series of molecular signals generated as a consequence of tumor necrosis factor binding to a cell surface receptor.

Genes annotated directly: involved in, IEA (12):
XIAP NLRP2B LOC100510975 GAS6 GPS2 H2BC11 TAX1BP1 F2RL1 NR1H4 ADIPOQ TRAIP ANXA4

Identifier: GO:0010804
Synonyms: negative regulation of TNF signaling; negative regulation of TNF-mediated signaling pathway; negative regulation of tumor necrosis factor-mediated signalling pathway
Parent terms: is a negative regulation of cytokine-mediated signaling pathway; is a regulation of tumor necrosis factor-mediated signaling pathway
Regulates: negatively regulates tumor necrosis factor-mediated signaling pathway
